# fructose catabolic process to hydroxyacetone phosphate and glyceraldehyde-3-phosphate (GO:0061624)

Organism: Homo sapiens
Source: miEAA, GO Annotations indirect mature

microRNAs (1):
hsa-miR-940
